Curated Gene Ontology annotations of one organism
Evidence codes: ISS sequence or structural similarity

negative regulation of apoptotic process (biological process, GO:0043066)
- Q4VW67 (Leptin): involved in, ISS

phospholipid transport (biological process, GO:0015914)
- MTTP (Microsomal triglyceride transfer protein): involved in, ISS

plasma lipoprotein particle assembly (biological process, GO:0034377)
- MTTP: involved in, ISS

positive regulation of estradiol secretion (biological process, GO:2000866)
- Q4VW67: involved in, ISS

positive regulation of female gonad development (biological process, GO:2000196)
- Q4VW67: involved in, ISS

positive regulation of luteinizing hormone secretion (biological process, GO:0033686)
- Q4VW67: involved in, ISS

positive regulation of progesterone secretion (biological process, GO:2000872)
- Q4VW67: involved in, ISS

response to antibiotic (biological process, GO:0046677)
- T2B3W1 (Histidine kinase/HSP90-like ATPase domain-containing protein): involved in, ISS

response to cold (biological process, GO:0009409)
- T2B3W1: involved in, ISS

response to estrogen (biological process, GO:0043627)
- M9T572 (Histidine kinase/HSP90-like ATPase domain-containing protein): involved in, ISS (occurs in liver)

response to heat (biological process, GO:0009408)
- T2B3W1: involved in, ISS

triglyceride transport (biological process, GO:0034197)
- MTTP: involved in, ISS

cytoplasm (cellular component, GO:0005737)
- T2B3W1: located in, ISS
- hsp70 (Heat shock cognate 71 kDa protein): located in, ISS (part of liver)
- M9T572: located in, ISS (part of liver)
- rpl15 (Large ribosomal subunit protein eL15): located in, ISS

endoplasmic reticulum (cellular component, GO:0005783)
- MTTP: located in, ISS

nucleus (cellular component, GO:0005634)
- T2B3W1: located in, ISS
- hsp70: located in, ISS (part of liver)
- M9T572: located in, ISS (part of liver)

ceramide 1-phosphate transfer activity (molecular function, GO:1902388)
- MTTP: enables, ISS

protein heterodimerization activity (molecular function, GO:0046982)
- MTTP: enables, ISS

Organism: Megalobrama amblycephala
